isolated ectopia lentis
Rattus norvegicus, Rat Genome Database disease ontology annotations

A lens disease characterized by abnormal stretching of the zonular fibers resulting in dislocation of the lens. This dislocation may be mild to severe and may progress with age.

Identifier: DOID:0111148
Synonyms: familial ectopia lentis; IEL
Parent terms: is a Ectopia Lentis
Child terms with annotated genes: autosomal recessive isolated ectopia lentis 2 (1); autosomal dominant isolated ectopia lentis 1 (1)
Evidence codes: ISO sequence orthology

Genes annotated directly (1):
- Fbn1 (fibrillin 1): ISO from ClinVar PMID:11700157

Further genes annotated to more specific terms (1):
Adamtsl4
